Organism: Homo sapiens
Source: Harmonizome dataset GO Biological Process Annotations 2015
Set type: biological process

Genes (8):
FOXF1, TGFBR2, SEC24B, LIF, IGF1, FGFR2, SHH, GRHL2

Set: lung lobe morphogenesis
The process in which the anatomical structures of a lung lobe are generated and organized. A lung lobe is a projection that extends from the lung. (Gene Ontology, GO_0060463)
Link: http://amigo.geneontology.org/amigo/term/GO:0060463
